Gene list: TSBP1-AS1
Species: Homo sapiens
Database: Enrichr library lncHUB lncRNA Co-Expression
Set type: genes whose expression correlates most with the named gene across public RNA-seq samples
Resource: https://amp.pharm.mssm.edu/lnchub/

Genes (100):
NFILZ, RP1L1, ZNF519, TRIM75, SLC35G5, CCT8L2, GOLGA6C, OR5A1, GOLGA6A, OR2T35, CD19, OR2B3, CD79A, DAND5, MBD5, CBLL2, PRSS37, ANKRD30BL, GOLGA6B, LYPD4, GOLGA6D, KIR3DX1, POU5F2, PIAS2, DEPDC4,
TMEM271, DTX1, OR10K1, OR5C1, OR4K2, CYLC2, OR5AP2, ZNF26, POU2F2, SEC14L3, STPG2, CRX, PPP5D1P, FCRL2, ZNF483, GATAD2B, CATSPER4, STOX2, DAOA, GOLGA8G, CST8, CD160, GVQW3, ZBTB20, MSANTD1,
GALNTL5, KPNA5, EXD1, UBE3D, NIBAN3, OR5W2, GOLGA8F, FCRL3, PCDHB1, DEFB105A, PRDM15, SLC19A4P, OR2AT4, SKIDA1, CD70, OR10C1, OR2T2, OR8B12, PLEKHA3, DUSP19, SLC35G4, TAAR5, PROP1, ZNF793, GLT6D1,
TMEM225, CLEC17A, ASB18, ZIM3, GSTT4, SPATA3, MEF2B, BTNL2, ZNF736, TEX54, ATXN3, DEFB118, VPREB3, TNFRSF13C, SLC35G3, OR6S1, DKKL1, GOLGA6L2, OR2T11, GJD4, AP4S1, FAM221B, OR9Q1, C20orf203, SHOX
